Organism: Homo sapiens
Source: Rat Genome Database disease ontology annotations
Evidence codes: IAGP association of genotype and phenotype; ISS sequence or structural similarity

Genes annotated directly (2):
- FANCD2: IAGP from ClinVar; IAGP from OMIM; IAGP from ClinVar PMID:11239453; 9 more
- PEX5 (peroxisomal biogenesis factor 5): IAGP from ClinVar PMID:25741868

Disease: Fanconi anemia complementation group D2
A Fanconi anemia that has material basis in compound heterozygous or homozygous mutation in the FANCD2 gene on chromosome 3p25.
Identifier: DOID:0111083
Synonyms: FA4; FACD; FAD2; FANCD; FANCD2; Fanconi anemia, complementation group D
Parent terms: is a autosomal recessive disease; is a Fanconi anemia
